Organism: Bos taurus
Source: Gene Ontology annotations
Aspect: biological process
Evidence codes: IBA biological aspect of ancestor; IEA electronic annotation; ISS sequence or structural similarity

Genes annotated directly (3):
- OPRD1 (opioid receptor delta 1): involved in, IBA; IEA
- OPRK1 (opioid receptor kappa 1): involved in, IBA
- OPRM1 (opioid receptor mu 1): involved in, IBA; ISS

Genes annotated directly: involved in, IEA (4):
PENK, NPBWR2, NPBWR1, OPRL1

GO term: G protein-coupled opioid receptor signaling pathway
A G protein-coupled receptor signaling pathway initiated by an opioid binding to its receptor on the surface of a target cell, and ending with the regulation of a downstream cellular process.
Identifier: GO:0038003
Synonyms: opioid receptor signalling pathway
Parent terms: is a G protein-coupled receptor signaling pathway
Child terms with annotated genes: adenylate cyclase-inhibiting opioid receptor signaling pathway (1)
